# ZZZ3

Organism: Homo sapiens
Source: Enrichr library BioPlex 2017
Set type: proteins that physically interact with the named protein or belong to its complex
Resource: http://bioplex.hms.harvard.edu/

Genes (17):
BCAT1 CARD8 CBY2 CDH19 IKZF5 KYAT1 LMO2 MAGEA10 MBIP NCAPH2 PFDN4 PSMC3 PSME3 RFPL4B SGF29 TADA3 WDR5
